GO term: UDP-N-acetylglucosamine transferase complex
Species: Gallus gallus
Database: Gene Ontology annotations
Description: A multienzyme, heterooligomeric complex involved in dolichyl-linked oligosaccharide synthesis. In yeast the complex is composed of Alg7p, which catalyzes the first step (GlcNAc1-PP-Dol from dolichol-phosphate and UDP-GlcNAc), and Alg13p plus Alg14p, the catalytic and anchoring subunits respectively, which together catalyze the second step (GlcNAc2-PP-dolichol from GlcNAc1-PP-Dol and UDP-GlcNAc) of dolichyl-linked oligosaccharide synthesis.
Identifier: GO:0043541
Parent terms: is a transferase complex, transferring phosphorus-containing groups; is a membrane protein complex; is a endoplasmic reticulum protein-containing complex; part of endoplasmic reticulum membrane
Aspect: cellular component
Evidence codes: IBA biological aspect of ancestor; IEA electronic annotation

Genes annotated directly (4):
- EXT1 (exostosin glycosyltransferase 1): part of, IEA
- HAS3 (hyaluronan synthase 3): part of, IEA
- ALG14 (ALG14 UDP-N-acetylglucosaminyltransferase subunit): part of, IBA; IEA
- HAS2 (hyaluronan synthase 2): part of, IEA
